Organism: Canis lupus familiaris
Source: Gene Ontology annotations
Aspect: biological process
Evidence codes: IBA biological aspect of ancestor; IEA electronic annotation

Genes annotated directly (3):
- VASP (vasodilator stimulated phosphoprotein): involved in, IEA; IBA
- PRICKLE1 (prickle planar cell polarity protein 1): involved in, IBA; IEA
- A0A8I3RV69: involved in, IBA; IEA

Genes annotated directly: involved in, IEA (9):
- BCL10 (BCL10 immune signaling adaptor)
- PHACTR4 (phosphatase and actin regulator 4)
- SEMA4C (semaphorin 4C)
- GRHL3 (grainyhead like transcription factor 3)
- TGFB2 (transforming growth factor beta 2)
- MTHFD1L (methylenetetrahydrofolate dehydrogenase (NADP+ dependent) 1 like)
- TGFB1 (transforming growth factor beta 1)
- RALA (RAS like proto-oncogene A)
- CELSR1 (cadherin EGF LAG seven-pass G-type receptor 1)

Further genes annotated to more specific terms (1):
- LOC609612 (folate receptor alpha)

GO term: neural tube closure
The last step in the formation of the neural tube, where the paired neural folds are brought together and fuse at the dorsal midline.
Identifier: GO:0001843
Parent terms: is a tube closure; part of primary neural tube formation
Child terms with annotated genes: anterior neural tube closure (1)
